Organism: Homo sapiens
Source: Harmonizome dataset HPO Gene-Disease Associations
Set type: phenotype
Association: gene-phenotype associations by mapping disease genes to disease phenotypes
Measurement: association by data aggregation

Genes (23):
- SLC45A2 (solute carrier family 45 member 2)
- TYR (tyrosinase)
- HPS1 (HPS1 biogenesis of lysosomal organelles complex 3 subunit 1)
- EPG5 (ectopic P-granules 5 autophagy tethering factor)
- OCA2 (OCA2 melanosomal transmembrane protein)
- RAB27A (RAB27A, member RAS oncogene family)
- BLOC1S3 (biogenesis of lysosomal organelles complex 1 subunit 3)
- TYRP1 (tyrosinase related protein 1)
- AP3B1 (adaptor related protein complex 3 subunit beta 1)
- PRDM16 (PR/SET domain 16)
- DTNBP1 (dystrobrevin binding protein 1)
- SOX10 (SRY-box transcription factor 10)
- GPR143 (G protein-coupled receptor 143)
- SKI (SKI proto-oncogene)
- MYO5A (myosin VA)
- HPS4 (HPS4 biogenesis of lysosomal organelles complex 3 subunit 2)
- MLPH (melanophilin)
- HPS6 (HPS6 biogenesis of lysosomal organelles complex 2 subunit 3)
- KCNAB2 (potassium voltage-gated channel subfamily A regulatory beta subunit 2)
- LYST (lysosomal trafficking regulator)
- GABRD (gamma-aminobutyric acid type A receptor subunit delta)
- HPS5 (HPS5 biogenesis of lysosomal organelles complex 2 subunit 2)
- MC1R (melanocortin 1 receptor)

Set: ocular albinism
Link: http://compbio.charite.de/hpoweb/showterm?id=HP:0001107
